Set: RNA polymerase II preinitiation complex assembly
Species: Homo sapiens
Database: Harmonizome dataset GO Biological Process Annotations 2025
Link: http://amigo.geneontology.org/amigo/term/GO:0051123
Set type: biological process
Association: gene-biological process associations from curated gene annotations
Measurement: association by literature curation

Genes (61):
TAF11L2, TAF11L12, TAF10, TAF11L8, MED20, MED19, TAF6, MED30, TAF13, TAF11L3, TAF9, MED25, MED21, GTF2A1, MED18, MED7, MED31, GTF2B, MED6, MED16, MED14, MED24, MED11, TAF11L14, ESR1,
TAF11L11, MED8, TBP, TAF11L7, TAF4B, MED4, TAF11, MED15, TAF2, TAF11L10, MED29, MED26, TAF11L13, MED10, TAF11L9, MED23, MED17, GTF2A2, TAF1, DR1, TAF3, TAF7, TAF7L, TAF8, TAF1L,
TAF11L4, MED27, MBD4, MED28, TAF12, MED9, TAF6L, MED22, TAF11L6, TAF4, TAF5
